# Positive Regulation of Intracellular Estrogen Receptor Signaling Pathway (GO:0033148)

Organism: Homo sapiens
Source: Enrichr library GO Biological Process 2026
Set type: genes annotated to a Gene Ontology biological process
Resource: http://www.geneontology.org/

Genes (9):
- FOXA1 (forkhead box A1)
- HDAC1 (histone deacetylase 1)
- HDAC2 (histone deacetylase 2)
- HDAC6 (histone deacetylase 6)
- KMT2D (lysine methyltransferase 2D)
- PAGR1 (PAXIP1 associated glutamate rich protein 1)
- PAK1 (p21 (RAC1) activated kinase 1)
- SRARP (steroid receptor associated and regulated protein)
- WBP2 (WW domain binding protein 2)
